GO term: GARP complex
Species: Saccharomyces cerevisiae S288C
Database: Gene Ontology annotations
Description: A quatrefoil tethering complex required for retrograde traffic from the early endosome back to the late Golgi and biogenesis of cytoplasmic vesicles.
Identifier: GO:0000938
Synonyms: Golgi associated retrograde protein complex; VFT tethering complex; Vps fifty three tethering complex
Parent terms: is a vesicle tethering complex; part of Golgi apparatus; part of cytoplasmic vesicle
Aspect: cellular component
Evidence codes: IBA biological aspect of ancestor; IEA electronic annotation; IPI physical interaction

Genes annotated directly (4):
- VPS51 (Vps51p): part of, IPI with VPS54, VPS52 PMID:12377769; IPI with VPS54, VPS52, VPS53 PMID:12446664; IPI PMID:12686613
- VPS52 (Vps52p): part of, IPI with VPS54, VPS53 PMID:10637310; IPI PMID:12686613; IBA
- VPS53 (Vps53p): part of, IPI with VPS54, VPS52 PMID:10637310; IPI PMID:12686613; IEA; IBA
- VPS54 (Vps54p): part of, IPI with VPS52, VPS53 PMID:10637310; IPI PMID:12686613; IEA; IBA
